negative regulation of amyloid precursor protein catabolic process
Homo sapiens, Harmonizome dataset GO Biological Process Annotations

Any process that stops, prevents or reduces the frequency, rate or extent of amyloid precursor protein catabolic process. (Gene Ontology, GO_1902992)

Link: http://amigo.geneontology.org/amigo/term/GO:1902992
Set type: biological process
Association: gene-biological process associations from curated gene annotations
Measurement: association by literature curation

Genes (8):
SORL1, CLU, ABCA7, OLFM1, PICALM, HAP1, APOE, FLOT2
